BL5475 (BRD1)
Homo sapiens, Harmonizome dataset NURSA Protein Complexes

Set type: protein complex
Association: protein-protein complex associations by identification of protein in complex recovered using IP-MS
Measurement: protein complex by immuno-precipitation followed by mass spectrometry

Genes (78):
- ACTBL2 (actin beta like 2)
- ACTC1 (actin alpha cardiac muscle 1)
- ACTG1 (actin gamma 1)
- ACTG2 (actin gamma 2, smooth muscle)
- AIP (AHR interacting HSP90 co-chaperone)
- AK7 (adenylate kinase 7)
- ANXA2 (annexin A2)
- BRD3 (bromodomain containing 3)
- CASP10 (caspase 10)
- CCAR2 (cell cycle and apoptosis regulator 2)
- CD3E (CD3 epsilon subunit of T-cell receptor complex)
- DCD (dermcidin)
- DCHS1 (dachsous cadherin-related 1)
- DDB1 (damage specific DNA binding protein 1)
- DDX17 (DEAD-box helicase 17)
- DDX5 (DEAD-box helicase 5)
- DFFA (DNA fragmentation factor subunit alpha)
- DLAT (dihydrolipoamide S-acetyltransferase)
- DNAH5 (dynein axonemal heavy chain 5)
- EXOSC6 (exosome component 6)
- FLG2 (filaggrin 2)
- GOLGA4 (golgin A4)
- GOLGB1 (golgin B1)
- GTF2IRD2B (GTF2I repeat domain containing 2B)
- HECTD3 (HECT domain E3 ubiquitin protein ligase 3)
- HSP90AA1 (heat shock protein 90 alpha family class A member 1)
- HSP90AB1 (heat shock protein 90 alpha family class B member 1)
- HSPA1B (heat shock protein family A (Hsp70) member 1B)
- HSPA2 (heat shock protein family A (Hsp70) member 2)
- HSPA5 (heat shock protein family A (Hsp70) member 5)
- HSPA6 (heat shock protein family A (Hsp70) member 6)
- HSPA8 (heat shock protein family A (Hsp70) member 8)
- HSPB1 (heat shock protein family B (small) member 1)
- IFT172 (intraflagellar transport 172)
- IRF2BP2 (interferon regulatory factor 2 binding protein 2)
- JHY (junctional cadherin complex regulator)
- KIF5B (kinesin family member 5B)
- LMNA (lamin A/C)
- LMNB2 (lamin B2)
- LYZ (lysozyme)
- MAD1L1 (mitotic arrest deficient 1 like 1)
- MATR3 (matrin 3)
- MTCL1 (microtubule crosslinking factor 1)
- MYH9 (myosin heavy chain 9)
- NAT10 (N-acetyltransferase 10)
- NUCLEOLIN (nucleolin multifunctional protein)
- NUMA1 (nuclear mitotic apparatus protein 1)
- OFD1 (OFD1 centriole and centriolar satellite protein)
- OXCT2 (3-oxoacid CoA-transferase 2)
- PCBP1 (poly(rC) binding protein 1)
- PCBP2 (poly(rC) binding protein 2)
- PCBP3 (poly(rC) binding protein 3)
- PRPH (peripherin)
- RARS1 (arginyl-tRNA synthetase 1)
- RFC2 (replication factor C subunit 2)
- RFC3 (replication factor C subunit 3)
- RFC4 (replication factor C subunit 4)
- RFC5 (replication factor C subunit 5)
- RPL7 (ribosomal protein L7)
- RPLP0 (ribosomal protein lateral stalk subunit P0)
- RPS3 (ribosomal protein S3)
- RPS3A (ribosomal protein S3A)
- RPS4X (ribosomal protein S4 X-linked)
- RPS4Y1 (ribosomal protein S4 Y-linked 1)
- RPS4Y2 (ribosomal protein S4 Y-linked 2)
- RPS8 (ribosomal protein S8)
- SENP3 (SUMO specific peptidase 3)
- SFN (stratifin)
- SPATA6L (spermatogenesis associated 6 like)
- TARDBP (TAR DNA binding protein)
- TOP2A (DNA topoisomerase II alpha)
- TRIM28 (tripartite motif containing 28)
- U2AF1 (U2 small nuclear RNA auxiliary factor 1)
- WDR26 (WD repeat domain 26)
- WRNIP1 (WRN helicase interacting protein 1)
- YWHAE (tyrosine 3-monooxygenase/tryptophan 5-monooxygenase activation protein epsilon)
- YWHAG (tyrosine 3-monooxygenase/tryptophan 5-monooxygenase activation protein gamma)
- YWHAQ (tyrosine 3-monooxygenase/tryptophan 5-monooxygenase activation protein theta)
